nitric oxide biosynthetic process
Mus musculus, Gene Ontology annotations

The chemical reactions and pathways resulting in the formation of nitric oxide, nitrogen monoxide (NO), a colorless gas only slightly soluble in water.

Identifier: GO:0006809
Synonyms: nitric oxide anabolism; nitric oxide biosynthesis; nitric oxide formation; nitric oxide synthesis
Parent terms: is a biosynthetic process; is a nitric oxide metabolic process
Aspect: biological process
Evidence codes: IBA biological aspect of ancestor; IDA direct assay; IEA electronic annotation; IMP mutant phenotype; ISO sequence orthology; ISS sequence or structural similarity; TAS traceable author statement

Genes annotated directly (12):
- Rora (RAR-related orphan receptor alpha): acts upstream of or within, IMP (occurs in cerebellum) PMID:7518067
- Slc7a6 (solute carrier family 7 (cationic amino acid transporter, y+ system), member 6): involved in, ISS; ISO
- P2rx4 (purinergic receptor P2X, ligand-gated ion channel 4): acts upstream of or within, IDA PMID:16327800; IMP PMID:16327800
- Nos3 (nitric oxide synthase 3, endothelial cell): acts upstream of or within, IMP PMID:15647265 | involved in, IMP PMID:19487814; IEA; IBA; ISO
- Spr (sepiapterin reductase): involved in, ISO
- Ddah1 (dimethylarginine dimethylaminohydrolase 1): acts upstream of or within, ISO PMID:12441345
- Nos2 (nitric oxide synthase 2, inducible): involved in, IDA PMID:1383204; IDA PMID:9271491; IEA; IBA; 1 more
- Nos1 (nitric oxide synthase 1, neuronal): involved in, IDA PMID:11591728; IDA PMID:7545544; IEA; IBA; 1 more
- Slc7a2 (solute carrier family 7 (cationic amino acid transporter, y+ system), member 2): acts upstream of or within, IMP (occurs in astrocyte) PMID:12675924
- Cyp1b1 (cytochrome P450, family 1, subfamily b, polypeptide 1): involved in, IMP PMID:20032512
- Por (cytochrome p450 oxidoreductase): involved in, IBA
- Hsp90aa1 (heat shock protein 90, alpha (cytosolic), class A member 1): involved in, TAS PMID:12855682

Genes annotated directly: involved in, IEA; ISO (4):
- Cyb5r3 (cytochrome b5 reductase 3)
- Mtarc2 (mitochondrial amidoxime reducing component 2)
- Cyb5b (cytochrome b5 type B)
- Mtarc1 (mitochondrial amidoxime reducing component 1)
